Drugs and their targets in the Therapeutic Target Database (DSigDB)
Organism: Homo sapiens

DNC004215: inhibitor of ADORA2B
CHEMBL19970: inhibitor of ADORA2B
xanthine: antagonist of ADORA2B; drug s of ADORA2B
CHEMBL447192: inhibitor of ADORA2B
1,3-Diethylxanthine: inhibitor of ADORA2B
CHEMBL1081811: inhibitor of ADORA2B
CHEMBL509367: inhibitor of ADORA2B
1H-Purine-2,6-dione, 3,7-dihydro-3-methyl-1-(phenylmethyl)-: inhibitor of ADORA2B
CHEMBL515419: inhibitor of ADORA2B
CHEMBL506250: inhibitor of ADORA2B
CHEMBL474058: inhibitor of ADORA2B
3-noradamantyl-1,3-dipropylxanthine: inhibitor of ADORA2B
CHEMBL474207: inhibitor of ADORA2B
CHEMBL505089: inhibitor of ADORA2B
CHEMBL466044: inhibitor of ADORA2B
CVT-6694: inhibitor of ADORA2B
2-Chloro-N6-cyclopentyladenosine: inhibitor of ADORA2B
CHEMBL505633: inhibitor of ADORA2B
CHEMBL506888: inhibitor of ADORA2B
DNC003644: inhibitor of ADORA2B
104285-82-7: inhibitor of ADORA2B
1,3-Dipropylxanthine: inhibitor of ADORA2B
DNC003664: inhibitor of ADORA2B
CVT-7124: inhibitor of ADORA2B
CHEMBL477445: inhibitor of ADORA2B
ETOFYLLINE: inhibitor of ADORA2B
AGN-PC-0N7WQS: inhibitor of ADORA2B
CHEMBL475617: inhibitor of ADORA2B
CHEMBL400782: inhibitor of ADORA2B
CHEMBL449924: inhibitor of ADORA2B
CHEMBL276138: inhibitor of ADORA2B
CHEMBL468633: inhibitor of ADORA2B
8-Phenyltheophylline: inhibitor of ADORA2B, ADORA3
N6-Cyclopentyladenosine: inhibitor of ADORA2B, ADORA3, SLC29A1
CHEMBL128929: inhibitor of ADORA3
IB-MECA: agonist of ADORA3
2957-21-3: inhibitor of ADORA3
Metanephrine: agonist of ADORA3; drug s of ADORA3
MRS 1220: antagonist of ADORA3
adenosine: agonist of ADORA3; drug s of ADORA3
